Organism: Homo sapiens
Source: Harmonizome dataset DISEASES Text-mining Gene-Disease Association Evidence Scores
Set type: disease
Association: gene-disease associations from automated text-mining of biomedical literature
Measurement: association by text-mining

Genes (17):
AQP7, CTSA, TGFB2, AQP5, AQP3, SLC6A1, RNASE2, TGFB3, MYOC, DNM2, GJA1, AQP4, TNFRSF1A, EDN1, TIMP1, F8, MMP2

Set: chronic closed-angle glaucoma
